GO term: telomere capping
Species: Canis lupus familiaris
Database: Gene Ontology annotations
Description: A process in which telomeres are protected from degradation and fusion, thereby ensuring chromosome stability by protecting the ends from both degradation and from being recognized as damaged DNA. May be mediated by specific single- or double-stranded telomeric DNA binding proteins.
Identifier: GO:0016233
Synonyms: telomere end protection
Parent terms: is a telomere maintenance
Child terms with annotated genes: protection from non-homologous end joining at telomere (4); telomeric 3' overhang formation (3)
Aspect: biological process
Evidence codes: IBA biological aspect of ancestor; IEA electronic annotation

Genes annotated directly (3):
- ACD (ACD shelterin complex subunit and telomerase recruitment factor): involved in, IEA; IBA
- POT1 (protection of telomeres 1): involved in, IBA; IEA
- TINF2 (TERF1 interacting nuclear factor 2): involved in, IEA; IBA

Genes annotated directly: involved in, IEA (5):
- TERF2 (telomeric repeat binding factor 2)
- TERF1 (telomeric repeat binding factor 1)
- STN1 (STN1 subunit of CST complex)
- DCLRE1B (DNA cross-link repair 1B)
- TERF2IP (TERF2 interacting protein)

Further genes annotated to more specific terms (2):
MRE11, RAD50
